# congenital symmetric circumferential skin creases 1

Organism: Rattus norvegicus
Source: Alliance of Genome Resources disease annotations
Evidence codes: IEA electronic annotation

A multiple benign circumferential skin creases on limbs characterized by folding of excess skin, which leads to ringed creases, primarily of the limbs, intellectual disability, cleft palate, and dysmorphic features that has material basis in heterozygous mutation in the TUBB gene on chromosome 6p21.33.

Associated genes (1):
- Tubb5 (tubulin, beta 5 class I): implicated via orthology, IEA based on TUBB (Hsa)

Identifier: DOID:0112242
Synonyms: CSCSC1; MULTIPLE BENIGN CIRCUMFERENTIAL SKIN CREASES ON LIMBS 1
Parent terms: is a autosomal dominant disease; is a multiple benign circumferential skin creases on limbs
